# mRNA binding

Organism: Schizosaccharomyces pombe
Source: Gene Ontology annotations
Aspect: molecular function
Evidence codes: EXP inferred from experiment; IBA biological aspect of ancestor; IDA direct assay; IEA electronic annotation; IPI physical interaction; ISO sequence orthology; ISS sequence or structural similarity

Binding to messenger RNA (mRNA), an intermediate molecule between DNA and protein. mRNA includes UTR and coding sequences, but does not contain introns.

Genes annotated directly (13):
- cbc3 (RNA cap binding protein cbc3): enables, IEA
- mug24 (rrm type RNA-binding protein): enables, IEA
- nrd1 (RNA-binding protein Nrd1): enables, IDA (has input cdc4) PMID:19279143; IBA; IEA
- pcf11 (cleavage and polyadenylation specificity factor): enables, IEA; ISO; IBA
- srp2 (guard protein for 5'-capping of pre-mRNAs Srp2/Npl3): enables, EXP PMID:15625190; IBA
- usp103 (U1 snRNP-associated protein Usp103): enables, ISO; IEA
- fal1 (ATP-dependent RNA helicase): enables, EXP PMID:27365210; IBA
- zfs1 (zinc finger protein): enables, IEA
- csx1 (RNA-binding protein Csx1): enables, IDA (happens during cellular response to oxidative stress; has input atf1; part of 3'-UTR-mediated mRNA stabilization) PMID:14633985; IDA (has input atf1; part of cellular response to oxidative stress; part of 3'-UTR-mediated mRNA stabilization) PMID:17612531; IEA
- rnc1 (RNA-binding protein Rnc1): enables, IPI with pmp1 PMID:12931193
- ucp12 (ATP-dependent RNA helicase Ucp12): enables, ISO
- mmi1 (YTH family RNA-binding protein Mmi1): enables, IDA PMID:28765164; IBA
- SPOM_SPAC4G8.09 (leucine--tRNA (Leu) ligase): enables, ISO

Genes annotated directly: enables, IBA (67):
utp20, rpl1602, rna15, bpb1, puf4, uap56, tcg1, dbp3, rpl2402, mde7, rna14, ste13, sla1, rps2601, mrpl12, dri1, usp108, spt5, msa1, cip1, ppr6, puf5, ppr5, SPOM_SPAC222.18, tif471,
SPOM_SPCC126.11C, cip2, hrb1, nop4, prp28, mrpl1, usp107, arp8, SPOM_SPAC458.02C, upf3, lsm8, vgl1, dbp2, byr3, rpl1603, mlo3, SPOM_SPBPB7E8.02, prp24, cbc1, rps2602, ppr4, sum2, lsm1, puf6, ppr1,
rsm7, nxt3, rps502, ath1, ctf1, scw1, sum3, rpl1601, tif212, dbp5, usp101, rps5, rpl35, rpl2401, tho4, mrpl23, tho2

Genes annotated directly: enables, IEA; IBA (8):
luc7, usp109, vts1, cxr1, prp10, edc3, SPOM_SPAC22E12.02, rbm8

Genes annotated directly: enables, ISS (4):
smd3 SPOM_SPAC29A4.06C smd1 prp2

Complexes and other annotated entities (1):
- RNA decapping complex: enables, IDA PMID:27183195

Further genes annotated to more specific terms (19):
- cid13 (cytoplasmic poly(A) polymerase Cid13)
- crp79 (poly(A)-binding protein Crp79)
- dcp2 (mRNA-decapping complex catalytic subunit Dcp2)
- erf1 (cytoplasmic translation release factor class I eRF1)
- mkt1 (post-transcriptional RNA stability regulator Mkt1)
- moe1 (translation initiation factor eIF3d)
- mpf1 (meiotic PUF family protein 1)
- mpf2 (meiotic pumilio family RNA-binding protein Mpf2)
- msi2 (cleavage factor complex subunit)
- pabp (major poly(A) binding protein Pabp/Pab1)
- puf1 (RNA-binding protein)
- puf2 (pumilio family RNA-binding protein Puf2)
- puf3 (pumilio family RNA-binding protein Puf3)
- rnp24 (RNA-binding protein Rnp24)
- rrp42 (exosome subunit Rrp42)
- rrp43 (exosome subunit Rrp43)
- rrp45 (exosome subunit Rrp45)
- spo5 (meiotic RNA-binding protein 1)
- zta1 (NADPH quinone oxidoreductase/ARE-binding protein)

Identifier: GO:0003729
Parent terms: is a RNA binding
Child terms with annotated genes: mRNA 3'-UTR binding (21); mRNA 5'-UTR binding (1); mRNA cap binding (2); sequence-specific mRNA binding (1)
